GOBP_REGULATION_OF_SYNAPSE_ASSEMBLY
Mus musculus, MSigDB 2026.2.Mm, GO biological process

regulation of synapse assembly

Exact source: GO:0051963

Members (210):
Abi3, Abi3bp, Actr3, Adgrl1, Adnp, Afdn, Agrn, App, Arf6, Arhgap12, Arhgap32, Arhgap33, Arhgap4, Arhgef15, Asic1, Asic2, Bdnf, Bhlhb9, Carmil3, Caskin1, Cbln1, Cbln2, Cc2d1a, Ccdc141, Cdkl5,
Chd4, Chrnb2, Clstn1, Clstn2, Clstn3, Colq, Cpeb3, Cript, Crmp1, Crtac1, Ctnnb1, Cux2, Cyfip2, Dclk1, Dcx, Dkk1, Dlg4, Dlg5, Dnm3, Dock1, Dock10, Dock4, Dpysl2, Eef2k, Efna5,
Efnb3, Eif4g1, Elavl2, Elmo1, Epha7, Ephb1, Ephb2, Ephb3, Exoc7, Fam107a, Farp1, Fgfr1, Flrt2, Fzd1, Ghrl, Ghsr, Gna13, Gpc4, Grid2, Grin1, Gsk3b, Htr4, Icam5, Iglon5, Igsf11,
Il1rap, Il1rapl1, Il1rapl2, Iqgap1, Iqsec1, Iqsec2, L1cam, Lats1, Lhfpl4, Lin7a, Lin7b, Lin7c, Lrfn1, Lrfn3, Lrfn4, Lrfn5, Lrp4, Lrrc4b, Lrrc4c, Lrrn1, Lrrn3, Lrrtm1, Lrrtm2, Lrrtm3, Lrrtm4,
Lrtm1, Lrtm2, Lsamp, Lzts1, Lzts3, Map1b, Mark1, Mdga1, Mdga2, Mef2c, Musk, Mycbp2, Nae1, Nckipsd, Nectin1, Nectin3, Nedd8, Negr1, Neurl1a, Nlgn1, Nlgn2, Nlgn3, Nrg1, Nrg2, Nrxn1,
Nrxn2, Ntm, Ntn1, Ntng2, Ntrk3, Numb, Numbl, Ogt, Opcml, Oxt, Oxtr, Palm, Pcdh7, Pdlim5, Pdzd11, Pik3r1, Podxl, Ppp1r9a, Ppp1r9b, Prickle1, Prickle2, Prkca, Psd, Ptk2, Ptk2b,
Ptpn1, Ptpn13, Ptprd, Ptprs, Pum2, Rab17, Rac1, Rac3, Rap2a, Rhoa, Rhog, Robo1, Rtn4, Rtn4r, S1pr2, Samd4, Sdc2, Sema4a, Sema4c, Sema4d, Senp1, Setd5, Sigmar1, Sipa1l1, Six1,
Six4, Slc12a5, Slit1, Slit2, Slitrk1, Slitrk2, Slitrk3, Slitrk4, Slitrk5, Slitrk6, Snca, Srcin1, Srgap1, Srgap2, Srgap3, Srpx2, St8sia2, Stau2, Syndig1, Thbs2, Tlr2, Trim47, Ube2m, Ube2v2, Ube3b,
Usp9x, Vldlr, Vps35, Vstm5, Wnt3a, Wnt5a, Wnt7a, Xlr3b, Xlr4b, Zdhhc8
